Organism: Danio rerio
Source: Gene Ontology annotations
Aspect: biological process
Evidence codes: IGI genetic interaction; IMP mutant phenotype

Genes annotated directly (6):
- evx1 (even-skipped homeobox 1): acts upstream of or within, IGI with ZFIN:ZDB-GENO-170405-3 PMID:26896392; IMP PMID:26896392
- gli1 (GLI family zinc finger 1): acts upstream of or within, IMP PMID:17045256
- lhx3 (LIM homeobox 3): acts upstream of or within, IGI with ZFIN:ZDB-MRPHLNO-130401-3, ZFIN:ZDB-MRPHLNO-130401-4 PMID:25231761
- lhx4 (LIM homeobox 4): acts upstream of or within, IGI with ZFIN:ZDB-MRPHLNO-130401-3, ZFIN:ZDB-MRPHLNO-130401-4 PMID:25231761
- mib1 (MIB E3 ubiquitin protein ligase 1): acts upstream of or within, IMP PMID:17045256
- prdm12b (PR domain containing 12b): acts upstream of or within, IMP PMID:24631215

GO term: ventral spinal cord interneuron specification
The process in which a cell becomes capable of differentiating autonomously into a ventral spinal cord interneuron in an environment that is neutral with respect to the developmental pathway.
Identifier: GO:0021521
Parent terms: is a neuron fate specification; is a cell fate specification involved in pattern specification; part of ventral spinal cord interneuron fate commitment
